Organism: Danio rerio
Source: ZFIN single-gene phenotypes, by affected structure or process
Aspect: zebrafish anatomy

Genes whose perturbation gives this phenotype (2):
- nr5a1a (nuclear receptor subfamily 5, group A, member 1a): (absent) nr5a1a<b1388/b1388> ZDB-PUB-210317-11
- nr5a1b (nuclear receptor subfamily 5, group A, member 1b): (absent) nr5a1b<b1389/b1389> ZDB-PUB-210317-11

Further genes annotated to more specific terms (2):
tp63 nedd8

Phenotype: breeding tubercle
Surface structure that is a keratinized epidermal appendages that is a contact organ and secondary sex organ.
Identifier: ZFA:0005791
Parent terms: is a surface structure; part of integument
Child terms with annotated genes: pectoral fin breeding tubercle (1); jaw row breeding tubercle (1)
